Organism: Macaca mulatta
Source: Gene Ontology annotations
Aspect: biological process
Evidence codes: IEA electronic annotation

Genes annotated directly (2):
- HCK (HCK proto-oncogene, Src family tyrosine kinase): involved in, IEA
- KIF9 (kinesin family member 9): involved in, IEA

Further genes annotated to more specific terms (4):
- CSF2 (colony stimulating factor 2)
- FSCN1 (fascin actin-bundling protein 1)
- TNF (tumor necrosis factor)
- IL5 (interleukin 5)

GO term: regulation of podosome assembly
Any process that modulates the frequency, rate or extent of podosome assembly.
Identifier: GO:0071801
Parent terms: is a regulation of protein-containing complex assembly; is a regulation of plasma membrane bounded cell projection assembly
Regulates: regulates podosome assembly
Child terms with annotated genes: positive regulation of podosome assembly (4)
